# LINC01493

Organism: Homo sapiens
Source: Enrichr library lncHUB lncRNA Co-Expression
Set type: genes whose expression correlates most with the named gene across public RNA-seq samples
Resource: https://amp.pharm.mssm.edu/lnchub/

Genes (100):
ACOXL, ACSM6, ACTL7A, ACTL7B, ACTL9, AHR, ANKRD36C, ANKRD7, BBIP1, BLOC1S1, BOD1L2, BPIFA3, BRICD5, C10orf62, C16orf78, C20orf144, C5orf63, CC2D2B, CCDC42, CCDC70, CETN1, CIMIP4, CLDND2, CYLC2, ELOB,
FAM174C, FAM24A, FAM78B, FER1L5, FSCB, GARIN6, GK2, GRHL3, H1-7, HDAC8, HMGB4, HMGN5, IQCF3, KIF2B, KIR2DL4, LENG1, MTRNR2L10, MTRNR2L12, MTRNR2L13, MTRNR2L3, MTRNR2L4, MTRNR2L5, MTRNR2L7, NDUFA3, NEBL,
OR1L4, OR1L6, OR2B2, OR2J1, OR4A5, OR4C3, OR51B6, OR5P3, OR6C75, PBOV1, PDHA2, PGK2, PM20D1, POM121L12, POU5F2, PPP3R2, PRM1, PRM2, PRM3, PRR30, RALGAPA2, RBMX2, RPL36, SCLT1, SCP2D1,
SERPINB12, SLC9C1, SNCG, SNX31, SPATA3, SPMIP8, TEX38, TEX44, TMEM225, TNP2, TNRC6A, TPD52L3, TVP23C, TXNL1, UBE3D, UBQLN3, UNC5C, UPK2, UQCC5, ZNF483, ZNF683, ZNF737, ZNF891, ZNRF4, ZPBP
